GO0051090 regulation of sequence specific dna binding transcription factor activity
Mus musculus, miEAA, miRWalk GO mature

microRNAs (27):
mmu-miR-124-3p, mmu-miR-128-3p, mmu-miR-136-5p, mmu-miR-139-5p, mmu-miR-149-5p, mmu-miR-15a-5p, mmu-miR-17-5p, mmu-miR-181a-5p, mmu-miR-190a-5p, mmu-miR-19b-3p, mmu-miR-219a-5p, mmu-miR-223-3p, mmu-miR-24-3p, mmu-miR-26a-5p, mmu-miR-297a-5p, mmu-miR-301b-3p, mmu-miR-324-3p, mmu-miR-340-5p, mmu-miR-34a-5p, mmu-miR-34b-5p, mmu-miR-425-5p, mmu-miR-471-5p, mmu-miR-486a-5p, mmu-miR-541-5p, mmu-miR-758-3p,
mmu-miR-7b-5p, mmu-miR-9-5p
